Organism: Macaca mulatta
Source: Gene Ontology annotations
Aspect: biological process
Evidence codes: IBA biological aspect of ancestor; IEA electronic annotation

Genes annotated directly (3):
- AP3B1 (adaptor related protein complex 3 subunit beta 1): involved in, IEA
- MARCHF1 (membrane associated ring-CH-type finger 1): involved in, IBA
- MARCHF8 (membrane associated ring-CH-type finger 8): involved in, IBA

Further genes annotated to more specific terms (16):
MAMU-DOA, A0A5F8AMA2, PIKFYVE, B2M, Mamu-DPA1, CTSE, A0A5F8AH81, A0A5F8ASX1, MAMU-DRA, F7DKI0, MAMU-DMA, LGMN, CTSS, MAMU-DPA, LOC114670534, MAMU-DRB1

GO term: antigen processing and presentation of peptide antigen via MHC class II
The process in which an antigen-presenting cell expresses a peptide antigen on its cell surface in association with an MHC class II protein complex. The peptide antigen is typically, but not always, processed from a whole protein.
Identifier: GO:0002495
Synonyms: peptide antigen processing and presentation via MHC class II
Parent terms: is a antigen processing and presentation of peptide or polysaccharide antigen via MHC class II; is a antigen processing and presentation of peptide antigen
Child terms with annotated genes: antigen processing and presentation of endogenous peptide antigen via MHC class II (1); peptide antigen assembly with MHC class II protein complex (12); antigen processing and presentation of exogenous peptide antigen via MHC class II (16)
